# PMC4544784 F5

Organism: Homo sapiens
Source: Enrichr library PFOCR Pathways 2023
Set type: genes read from a pathway figure of a published paper
Resource: https://pfocr.wikipathways.org/

Genes (25):
CD14, CD19, CD2, CD22, CD24, CD33, CD34, CD36, CD38, CD4, CD44, CD6, CD7, CD9, ELL, EPO, EPOR, IL3, IL4, IL6, IL7, IL9R, TH, TNF, TPO

Study: PMC4544784
